vitreal fibroplasia
Mus musculus, Mouse Genome Informatics, Mammalian Phenotype annotations of single-gene genotypes

production of excess fibrous tissue in the vitreous body of the eye

Identifier: MP:0003381
Synonyms: corpus vitreum fibroplasia; hyaloid body fibroplasia; vitreal body fibroplasia; vitreous body fibroplasia; vitreum fibroplasia
Parent terms: is a abnormal vitreous body morphology

Genes whose perturbation gives this phenotype (7):
- Lama1 (laminin, alpha 1): Lama1<nmf223>/Lama1<nmf223> PMID:20048158; Lama1<nmf223>/Lama1<tm1.1Olf> PMID:20048158
- Fkrp (fukutin related protein): Fkrp<tvrm53>/Fkrp<tvrm53> PMID:28859131
- Large1 (LARGE xylosyl- and glucuronyltransferase 1): Large1<vls>/Large1<vls> PMID:16111892
- Col4a1 (collagen, type IV, alpha 1): Col4a1<Svc>/Col4a1<+> PMID:11929848
- nmf131: nmf131/nmf131
- Vps13b (vacuolar protein sorting 13B): Vps13b<tm1.2Ics>/Vps13b<tm1.2Ics> PMID:32915983
- Rpgrip1 (retinitis pigmentosa GTPase regulator interacting protein 1): Rpgrip1<nmf247>/Rpgrip1<nmf247>
